# enthesitis

Organism: Mus musculus
Source: Mouse Genome Informatics, Mammalian Phenotype annotations of single-gene genotypes

inflammation of the entheses, the sites where tendons or ligaments insert into the bone; the entheses are any point of attachment of skeletal muscles to the bone, where recurring stress or inflammatory autoimmune disease can cause inflammation or occasionally fibrosis and calcification

Genes whose perturbation gives this phenotype (2):
- Clec4a2 (C-type lectin domain family 4, member a2): Clec4a2<tm1Yiw>/Clec4a2<tm1Yiw> PMID:18204462
- Phex (phosphate regulating endopeptidase homolog, X-linked): Phex<Hyp>/? PMID:23038738

Identifier: MP:0013942
Synonyms: enthesopathy
Parent terms: is a abnormal skeleton physiology; is a increased inflammatory response
